# Pla2g15

Organism: Mus musculus
Source: miEAA, miRTarBase mature

microRNAs (2):
- mmu-miR-1192
- mmu-miR-495-3p
